Organism: Mus musculus
Source: Gene Ontology annotations
Aspect: biological process
Evidence codes: IEA electronic annotation; IMP mutant phenotype; ISO sequence orthology; ISS sequence or structural similarity

Genes annotated directly (4):
- Cdh26 (cadherin-like 26): involved in, ISS; IEA; ISO
- Nkg7 (natural killer cell group 7 sequence): involved in, IMP PMID:32839608
- Rsad2 (radical S-adenosyl methionine domain containing 2): involved in, IMP PMID:19047684
- Stoml2 (stomatin (Epb7.2)-like 2): involved in, IMP PMID:23028053

Further genes annotated to more specific terms (69):
- Irf4 (interferon regulatory factor 4)
- Il10 (interleukin 10)
- Il6 (interleukin 6)
- Ctsl (cathepsin L)
- Tnfsf4 (tumor necrosis factor (ligand) superfamily, member 4)
- Pax1 (paired box 1)
- Men1 (multiple endocrine neoplasia 1)
- Pla2g2d (phospholipase A2, group IID)
- Kmt2a (lysine (K)-specific methyltransferase 2A)
- Il21 (interleukin 21)
- Tcirg1 (T cell, immune regulator 1, ATPase, H+ transporting, lysosomal V0 protein A3)
- Lef1 (lymphoid enhancer binding factor 1)
- Pik3r1 (phosphoinositide-3-kinase regulatory subunit 1)
- Il12rb1 (interleukin 12 receptor, beta 1)
- Rorc (RAR-related orphan receptor gamma)
- Tgfb1 (transforming growth factor, beta 1)
- Tox (thymocyte selection-associated high mobility group box)
- Spn (sialophorin)
- Myb (Myb proto-oncogene, transcription factor)
- Pdp2 (pyruvate dehydrogenase phosphatase catalytic subunit 2)
- Stat4 (signal transducer and activator of transcription 4)
- Il4 (interleukin 4)
- Il12b (interleukin 12b)
- Il6ra (interleukin 6 receptor, alpha)
- Foxp3 (forkhead box P3)
- Tbk1 (TANK-binding kinase 1)
- Tmem98 (transmembrane protein 98)
- Gpr183 (G protein-coupled receptor 183)
- Il12a (interleukin 12a)
- Hmgb1 (high mobility group box 1)
- Batf (basic leucine zipper transcription factor, ATF-like)
- Fut7 (fucosyltransferase 7)
- Nkx2-3 (NK2 homeobox 3)
- Sema4a (sema domain, immunoglobulin domain (Ig), transmembrane domain (TM) and short cytoplasmic domain, (semaphorin) 4A)
- Ifitm3 (interferon induced transmembrane protein 3)
- Satb1 (special AT-rich sequence binding protein 1)
- Tbx21 (T-box 21)
- Ncor1 (nuclear receptor co-repressor 1)
- Il18r1 (interleukin 18 receptor 1)
- Entpd7 (ectonucleoside triphosphate diphosphohydrolase 7)
- Slamf6 (SLAM family member 6)
- Bcl3 (B cell leukemia/lymphoma 3)
- Jak2 (Janus kinase 2)
- Il12rb2 (interleukin 12 receptor, beta 2)
- Rc3h2 (ring finger and CCCH-type zinc finger domains 2)
- Icosl (icos ligand)
- Gata3 (GATA binding protein 3)
- Rc3h1 (RING CCCH (C3H) domains 1)
- Icos (inducible T cell co-stimulator)
- Stat6 (signal transducer and activator of transcription 6)
- Ifitm2 (interferon induced transmembrane protein 2)
- Atp7a (ATPase, copper transporting, alpha polypeptide)
- Relb (Relb proto-oncogene, NFKB subunit)
- Lilrb4a (leukocyte immunoglobulin-like receptor, subfamily B, member 4A)
- Foxp1 (forkhead box P1)
- Ptger4 (prostaglandin E receptor 4 (subtype EP4))
- Ly9 (lymphocyte antigen 9)
- Nfkbiz (nuclear factor of kappa light polypeptide gene enhancer in B cells inhibitor, zeta)
- Gadd45g (growth arrest and DNA-damage-inducible 45 gamma)
- Ascl2 (achaete-scute family bHLH transcription factor 2)
- Rora (RAR-related orphan receptor alpha)
- Mtor (mechanistic target of rapamycin kinase)
- Otud5 (OTU domain containing 5)
- Ap3b1 (adaptor-related protein complex 3, beta 1 subunit)
- Cebpb (CCAAT/enhancer binding protein beta)
- Cracr2a (calcium release activated channel regulator 2A)
- Stat3 (signal transducer and activator of transcription 3)
- Braf (B-Raf proto-oncogene, serine/threonine kinase)
- Armc5 (armadillo repeat containing 5)

GO term: CD4-positive, alpha-beta T cell activation
The change in morphology and behavior of a CD4-positive, alpha-beta T cell resulting from exposure to a mitogen, cytokine, chemokine, cellular ligand, or an antigen for which it is specific.
Identifier: GO:0035710
Parent terms: is a alpha-beta T cell activation
Child terms with annotated genes: T-helper 1 cell activation (5); T-helper 2 cell activation (1); CD4-positive, alpha-beta T cell proliferation (1); CD4-positive, alpha-beta T cell differentiation (65)
